microRNA set: Sin3-type complex (GO:0070822)
Species: Homo sapiens
Database: miEAA, GO Annotations indirect mature

microRNAs (223):
hsa-let-7f-2-3p, hsa-miR-106b-5p, hsa-miR-1184, hsa-miR-1185-1-3p, hsa-miR-1185-2-3p, hsa-miR-1226-3p, hsa-miR-1228-3p, hsa-miR-1233-5p, hsa-miR-1249-5p, hsa-miR-1273h-5p, hsa-miR-1277-5p, hsa-miR-1281, hsa-miR-1304-3p, hsa-miR-130a-3p, hsa-miR-130b-3p, hsa-miR-138-2-3p, hsa-miR-140-3p, hsa-miR-142-3p, hsa-miR-149-3p, hsa-miR-150-5p, hsa-miR-17-5p, hsa-miR-181a-5p, hsa-miR-188-3p, hsa-miR-190a-3p, hsa-miR-1915-3p,
hsa-miR-192-5p, hsa-miR-196a-5p, hsa-miR-197-3p, hsa-miR-1976, hsa-miR-203b-3p, hsa-miR-205-5p, hsa-miR-20a-5p, hsa-miR-20b-3p, hsa-miR-20b-5p, hsa-miR-2116-3p, hsa-miR-215-3p, hsa-miR-215-5p, hsa-miR-218-5p, hsa-miR-221-3p, hsa-miR-221-5p, hsa-miR-24-3p, hsa-miR-28-3p, hsa-miR-298, hsa-miR-301a-3p, hsa-miR-301b-3p, hsa-miR-3064-3p, hsa-miR-30b-3p, hsa-miR-31-5p, hsa-miR-3150b-3p, hsa-miR-3152-5p,
hsa-miR-3156-3p, hsa-miR-3158-5p, hsa-miR-3162-3p, hsa-miR-3163, hsa-miR-3171, hsa-miR-32-5p, hsa-miR-320b, hsa-miR-328-5p, hsa-miR-329-3p, hsa-miR-346, hsa-miR-34c-3p, hsa-miR-362-3p, hsa-miR-3649, hsa-miR-3662, hsa-miR-3664-5p, hsa-miR-3666, hsa-miR-3688-5p, hsa-miR-3689a-3p, hsa-miR-3689b-3p, hsa-miR-3689c, hsa-miR-377-5p, hsa-miR-383-3p, hsa-miR-3925-5p, hsa-miR-3934-5p, hsa-miR-3941,
hsa-miR-4252, hsa-miR-4258, hsa-miR-4264, hsa-miR-4279, hsa-miR-4284, hsa-miR-4295, hsa-miR-4301, hsa-miR-431-5p, hsa-miR-4311, hsa-miR-4418, hsa-miR-4463, hsa-miR-4485-5p, hsa-miR-4494, hsa-miR-4524a-3p, hsa-miR-4537, hsa-miR-454-3p, hsa-miR-455-3p, hsa-miR-4635, hsa-miR-4639-3p, hsa-miR-4640-5p, hsa-miR-4642, hsa-miR-4668-5p, hsa-miR-4671-3p, hsa-miR-4676-5p, hsa-miR-4688,
hsa-miR-4695-3p, hsa-miR-4707-3p, hsa-miR-4711-3p, hsa-miR-4713-5p, hsa-miR-4720-5p, hsa-miR-4722-3p, hsa-miR-4722-5p, hsa-miR-4726-3p, hsa-miR-4726-5p, hsa-miR-4728-5p, hsa-miR-4733-3p, hsa-miR-4740-3p, hsa-miR-4772-3p, hsa-miR-4773, hsa-miR-4779, hsa-miR-4784, hsa-miR-4789-3p, hsa-miR-4789-5p, hsa-miR-4793-3p, hsa-miR-4795-5p, hsa-miR-4797-5p, hsa-miR-4799-3p, hsa-miR-483-3p, hsa-miR-486-3p, hsa-miR-488-3p,
hsa-miR-488-5p, hsa-miR-498-5p, hsa-miR-5007-5p, hsa-miR-5011-5p, hsa-miR-509-3-5p, hsa-miR-509-5p, hsa-miR-513b-3p, hsa-miR-513c-5p, hsa-miR-514b-5p, hsa-miR-519d-3p, hsa-miR-532-3p, hsa-miR-548a-3p, hsa-miR-548ac, hsa-miR-548ae-3p, hsa-miR-548ah-3p, hsa-miR-548aj-3p, hsa-miR-548am-3p, hsa-miR-548aq-3p, hsa-miR-548ar-3p, hsa-miR-548az-3p, hsa-miR-548bb-3p, hsa-miR-548d-3p, hsa-miR-548e-3p, hsa-miR-548f-3p, hsa-miR-548h-3p,
hsa-miR-548j-3p, hsa-miR-548x-3p, hsa-miR-548z, hsa-miR-552-3p, hsa-miR-5582-3p, hsa-miR-5584-5p, hsa-miR-5586-5p, hsa-miR-5588-5p, hsa-miR-5681a, hsa-miR-5701, hsa-miR-575, hsa-miR-576-3p, hsa-miR-603, hsa-miR-6073, hsa-miR-6077, hsa-miR-6086, hsa-miR-6133, hsa-miR-6499-3p, hsa-miR-6508-3p, hsa-miR-6516-5p, hsa-miR-652-3p, hsa-miR-665, hsa-miR-668-3p, hsa-miR-6721-5p, hsa-miR-6724-5p,
hsa-miR-6727-3p, hsa-miR-6736-3p, hsa-miR-6743-5p, hsa-miR-6747-3p, hsa-miR-6750-5p, hsa-miR-6753-5p, hsa-miR-6764-5p, hsa-miR-6773-3p, hsa-miR-6773-5p, hsa-miR-6778-3p, hsa-miR-6778-5p, hsa-miR-6779-5p, hsa-miR-6780a-5p, hsa-miR-6785-5p, hsa-miR-6787-3p, hsa-miR-6789-3p, hsa-miR-6790-3p, hsa-miR-6791-3p, hsa-miR-6794-3p, hsa-miR-6797-5p, hsa-miR-6799-5p, hsa-miR-6807-5p, hsa-miR-6809-5p, hsa-miR-6814-5p, hsa-miR-6821-3p,
hsa-miR-6822-5p, hsa-miR-6829-3p, hsa-miR-6836-3p, hsa-miR-6837-3p, hsa-miR-6840-3p, hsa-miR-6856-3p, hsa-miR-6879-3p, hsa-miR-6880-5p, hsa-miR-6883-5p, hsa-miR-6890-3p, hsa-miR-7106-5p, hsa-miR-7156-3p, hsa-miR-7158-3p, hsa-miR-765, hsa-miR-766-5p, hsa-miR-7703, hsa-miR-7977, hsa-miR-8073, hsa-miR-8485, hsa-miR-92a-3p, hsa-miR-92b-3p, hsa-miR-93-5p, hsa-miR-99a-5p
